glycolipid translocation
Nakaseomyces glabratus CBS 138, Gene Ontology annotations

The translocation, or flipping, of glycolipid molecules from one monolayer of a membrane bilayer to the opposite monolayer.

Identifier: GO:0034203
Parent terms: is a lipid translocation; is a glycolipid transport
Aspect: biological process
Evidence codes: IEA electronic annotation

Genes annotated directly (1):
- CAGL0L11814g: acts upstream of or within, IEA
